microRNA set: GGGUUGU
Species: Homo sapiens
Database: miEAA, miRBase Seed family mature

microRNAs (1):
hsa-miR-12130
